Organism: Homo sapiens
Source: GenCC gene-disease validity submissions

Genes (1):
- PEX16 (peroxisomal biogenesis factor 16): moderate (autosomal recessive, Ambry Genetics); definitive (autosomal recessive, G2P)

Disease: peroxisome biogenesis disorder 8A (Zellweger)
Identifier: MONDO:0013942
